Organism: Macaca mulatta
Source: Gene Ontology annotations
Aspect: cellular component
Evidence codes: IBA biological aspect of ancestor; IEA electronic annotation; ISS sequence or structural similarity

Genes annotated directly (6):
- STAT1 (signal transducer and activator of transcription 1): located in, ISS
- ADAR (adenosine deaminase RNA specific): is active in, IBA; IEA | located in, IEA
- FBLL1 (fibrillarin like 1): located in, IEA | is active in, IEA
- TAF1 (TATA-box binding protein associated factor 1): colocalizes with, IEA
- TRAIP (TRAF interacting protein): located in, IEA | part of, IEA
- PLSCR1 (phospholipid scramblase 1): located in, ISS

Genes annotated directly: located in, IEA (606):
A0A5F7ZKA6, SCAF11, RPF1, TAOK2, UCHL5, LRP1, FCF1, ARID5A, A0A5F8A2Y6, ZNF444, NAA50, PDCD2, NSD2, TAF1C, A0A5F7ZZL1, XPO1, C2CD4A, AEN, ERBB3, DGKQ, LIN28B, CDCA7L, H1-10, TUT1, XRCC1,
SUB1, RPL9, ATF3, F7F3I2, IFI35, A0A5F8AA13, SKP2, METTL5, NVL, TMX1, NSUN2, BEND3, RBL2, A0A5F8AHR8, SMARCA4, WDR18, UTP6, RPL26, ILF2, OARD1, KIF20B, ELAVL1, ABL1, A0A5F7ZBM1, TOP2B,
SETMAR, CCNY, RPS10, PLK4, PIK3CB, EMG1, EMX1, A0A5F8AHM8, A0A5F8AIF4, SYNE1, APEX1, SPTBN1, PHF8, NONO, DDX47, SNAPC1, MAK, CDKN1A, A0A5F7ZQ74, A0A5F7ZTN5, DIS3, A0A5F8AJ13, DDX31, XPO6, GET3,
A0A5F7ZH51, MAGEH1, FEN1, ZCCHC7, RTF1, CSTB, HDHD3, PNMA2, A0A5F7ZSE8, TWIST2, NUB1, A0A5F8AEP4, REXO5, A0A5F7ZCK5, A0A5F7ZCL5, A0A5F8AEC6, PELI1, PPM1D, LAS1L, ERCC6, PIN4, NOL9, UTP23, LOC703455, RPS14,
A0A5F8ACV0, STK24, A0A5F7ZX33, A0A5F8A4L6, A0A5F7ZJF3, RARA, DCAF13, WDR46, RRP8, ZNF106, A0A5F8A564, ITPR1, GTF2H5, GPER1, ZNF692, UBLCP1, FGF18, METTL18, STAG3, A0A5F8AAJ7, SETX, MAP1S, TAF13, NEK2, POLR2I,
CHD3, ATXN1L, SNRNP35, HOXD9, ARFGEF1, RPS6KA3, POLR1H, TANK, CAPN3, A0A5F7ZU82, A0A5F8AMU8, CPS1, A0A5F8AHJ0, A0A5F8AFX7, POLR1E, MAPKBP1, NOL6, HLTF, WDR55, MRM2, ATP2C1, A0A5F8A6I0, FAM193B, HUS1, NUCLEOLIN,
MED27, MDN1, C19H19orf33, A0A5F8APP5, A0A5F7ZN14, ABHD14B, PLK5, GLE1, ILF3, NHP2, SPC24, A0A5F8A558, GCFC2, HMGB2, RBMX2, ZCCHC4, INO80B, PAX9, FAU, CEP85, SIN3A, RXRB, EN2, PIMREG, TRA2A,
POLR1F, PPP1CA, MUS81, A0A5F8A2C5, MCRS1, RGS12, RPL3, UTP3, A0A5F8A7I8, TOP2A, ARL2, A0A5F8A9J6, LOC716070, RBBP6, ETV4, SUV39H1, UTP14C, A0A5F8A293, GLI2, ZFP91, ARL4A, SRP68, MOB2, YAP1, DDX49,
ZNF655, POLR2K, DNAJC21, TSEN15, AATF, ZMYND8, PTPN11, CDCA8, TSPYL1, A0A5F7ZD40, UTP11, NOP10, SMC2, RPP25, ZNF554, POP7, A0A5F8A7U1, A0A5F7ZCV5, ISG20L2, CMAS, MKI67, A0A5F8A3K4, RPP21, PRKDC, A0A5F8AHM0,
C1QBP, ZNF800, WT1, NMD3, NUCKS1, WRN, ZNF146, HIRIP3, THAP2, RGS2, KIF18B, SELENBP1, A0A5F7ZRE2, XRN2, STEEP1, RPL36, A0A5F8AHF3, PWP2, SSRP1, A0A5F8A688, PPIL1, SPG11, NUDT3, TAF1B, AXIN1,
WDR12, CHP2, RAD17, NAT10, HEATR1, PHF2, NOVA1, A0A5F7ZFH1, RRP7A, ACTR2, PHLDA1, DNTTIP1, ERGIC2, DGCR8, ZSCAN26, RESF1, EXOSC3, TMUB1, SMARCB1, EXOSC2, RCL1, BATF3, SIRT1, SBDS, SLBP,
KDM5A, A0A5F8A6A3, NOP14, CDK8, ACTR6, A0A5F7ZXV7, PNMA1, SIRT2, A0A5F8A9S7, A0A5F8A0M7, RASL11A, DDX56, EXOSC9, HJURP, MAGED2, APTX, TFIP11, GAR1, HECTD1, C11H12orf43, TERT, NBN, IPPK, PRMT6, HSPA8,
STAU2, DAXX, A0A5F7ZUY3, BAZ2A, MTREX, RPS9, RTF2, DROSHA, PUS1, FOXM1, METTL22, KDM2B, OSBPL3, ZBTB11, TMA16, NARF, PYCARD, SMG7, A0A5F8ALX8, RPS3, LOC709201, ATXN1, SENP5, USP36, MPHOSPH10,
FIRRM, SAPCD2, PPP1CB, ACIN1, NOL10, MTUS1, PPAN, LOC698056, BLM, EXOSC7, POP1, UTP4, TSPYL2, RPL13, SETD7, OASL, UTP14A, POLR1G, A0A5F8A6X0, MACROD2, RPS13, TRMT10A, SF3B3, A0A5F8A1V3, DDX5,
GTPBP10, FGF12, SGF29, A0A5F8A669, PA2G4, ARL6IP4, CBX5, ITPR3, CUTC, ORC4, NOAZFP, A0A5F8ATX1, SUZ12, SRPK2, G2E3, MIDN, PRDM5, SAP30L, PHF6, RPL10A, STK35, RPS24, NRDE2, EXOSC8, A0A5F7ZIT5,
SDCBP2, A0A5F8ADK9, ZNF622, TGS1, AIRIM, FOXI1, A0A5F7ZJ30, A0A5F7ZE46, BMAL2, REXO4, THUMPD3, A0A5F8AF53, A0A5F7ZWX8, CENPV, RRP1, FMN2, NRIP1, LOC693573, PRDM1, PYM1, ALKBH2, PES1, NOC4L, MYSM1, ZCCHC17,
ZNF274, FGF22, NRG2, A0A5F8AMH6, TNPO1, A0A5F7ZPW1, MEAF6, RNF20, L3MBTL3, NTRK3, A0A5F8AID0, EXOSC1, ZNF577, PARN, MARS1, N4BP1, RBBP5, PTPN6, A0A5F7ZAL9, MCM10, RAD51, A0A5F8A4J4, TP53TG5, DDX11, ZNF771,
NF2, UTP25, MORF4L2, A0A5F8ASN0, PIH1D1, PYDC2, SIRT7, ERF, SPATS2L, NFX1, ZEB1, KNOP1, ZNF641, GZF1, RBM4B, FMR1, REV3L, RPL5, ZNF346, INKA2, SPIN1, ZFP69B, MACROH2A1, TAF1A, A0A5F8ACK7,
ZNF16, A0A5F7ZPV9, TDP2, NF1, XRCC6, JMJD6, TEX10, A0A5F8A4K7, INO80E, MTDH, A0A5F7ZBQ7, A0A5F7Z7Q5, PLCZ1, UBE2M, SFR1, RCC2, SLX9, UTP18, PDCD11, OLA1, RRP9, PNO1, KIFBP, TCIM, RBPJ,
A0A5F7ZSL0, FBXO11, DEDD, CAPG, NOP56, TLK2, RPL27, UTP20, KRR1, TNP2, NCAPD2, A0A5F7ZKR3, DOLK, POLR1A, EIPR1, SIX1, S100A16, SENP3, EIF6, KAT5, KLLN, ZEB2, CCDC137, A0A5F8AA36, CIAPIN1,
DDX23, RPP14, ISG20, A0A5F8AQ09, DFFB, NOP58, A0A5F7ZV33, DDX21, WDR3, MAD2L1BP, DUSP21, NKRF, LDOC1, A0A5F8AS79, NUDT16, RPS27L, A0A5F8ASW7, HOMEZ, LRWD1, INTS4, EXOSC6, MBIP, SRP19, A0A5F7ZPB2, RMP64,
KLHL7, KLF6, TERF1, WEE1, A0A5F7ZJL8, RGCC, ZBTB14, ATF6B, A0A5F8AM35, HAND1, CDK4, RPAP2, SMG6, ATF6, LDB2, RNF169, E2F8, A0A5F7ZFX2, A0A5F8AH20, TOP1MT, PNKP, CETN3, SMUG1, NGDN, A0A5F7ZGK3,
A0A5F7ZMK5, RPP30, SNU13, ZNF354A, A0A5F8AR38, EIF3L, ESF1, NUFIP1, PLK3, PITX1, BRWD1, ELP3, ZPR1, A0A5F7ZCQ5, A0A5F8AC30, PWP1, BOP1, POP4, CAMKMT, KAT6A, ATM, SMAD2, A0A5F8AAT9, TSEN34, PTBP1,
ZMAT3, EME1, ZZZ3, HABP4, RORA, ZNF501, DDX28, POLR1B, RRP1B, IMP3, GON7, CHD7, BRF2, CTCF, XIAP, A0A1D5RJ78, A0A5F8A5T6, TOE1, LOC718909, STAG2, PELP1, RPP38, REV1, EPC1, ZNF175,
PPP1CC, FBL, UBTF, XRCC5, A0A5F7ZTN1, BMS1

Genes annotated directly: is active in, IBA | located in, IEA (81):
- GEMIN4 (gem nuclear organelle associated protein 4)
- DDX52 (DExD-box helicase 52)
- LLPH (LLP homolog, long-term synaptic facilitation factor)
- NOL12 (nucleolar protein 12)
- GNL3 (G protein nucleolar 3)
- CDKN2AIP (CDKN2A interacting protein)
- NSUN5 (NOP2/Sun RNA methyltransferase 5)
- TCOF1 (treacle ribosome biogenesis factor 1)
- IFI16 (interferon gamma inducible protein 16)
- WDR43 (WD repeat domain 43)
- CCDC86 (coiled-coil domain containing 86)
- RRP12 (ribosomal RNA processing 12 homolog)
- NPM1 (nucleophosmin 1)
- ZCCHC9 (zinc finger CCHC-type containing 9)
- EBNA1BP2 (EBNA1 binding protein 2)
- NOC3L (NOC3 like DNA replication regulator)
- LYAR (Ly1 antibody reactive)
- EXOSC10 (exosome component 10)
- DDX55 (DEAD-box helicase 55)
- WDR74 (WD repeat domain 74)
- GNL3L (G protein nucleolar 3 like)
- URB1 (URB1 ribosome biogenesis homolog)
- DNTTIP2 (deoxynucleotidyltransferase terminal interacting protein 2)
- ABT1 (activator of basal transcription 1)
- IMP4 (IMP U3 small nucleolar ribonucleoprotein 4)
- DDX24 (DEAD-box helicase 24)
- URB2 (URB2 ribosome biogenesis homolog)
- RRS1 (ribosome biogenesis regulator 1 homolog)
- POP5 (POP5 ribonuclease P/MRP subunit)
- NOC2L (NOC2 like nucleolar associated transcriptional repressor)
- PAK1IP1 (PAK1 interacting protein 1)
- DHX37 (DEAH-box helicase 37)
- NOLC1 (nucleolar and coiled-body phosphoprotein 1)
- MRTO4 (MRT4 homolog, ribosome maturation factor)
- DDX27 (DEAD-box helicase 27)
- EXOSC5 (exosome component 5)
- RPS19BP1 (ribosomal protein S19 binding protein 1)
- A0A1D5RGU8
- RSL1D1 (ribosomal L1 domain containing 1)
- KATNBL1 (katanin regulatory subunit B1 like 1)
- F7DC82
- DEDD2 (death effector domain containing 2)
- F6SX23
- GRWD1 (glutamate rich WD repeat containing 1)
- RIOX1 (ribosomal oxygenase 1)
- A0A5F7ZCQ9
- LOC698743
- MAK16 (MAK16 homolog)
- NOL7 (nucleolar protein 7)
- RSL24D1 (ribosomal L24 domain containing 1)
- NSA2 (NSA2 ribosome biogenesis factor)
- FAM32A (family with sequence similarity 32 member A)
- NLE1 (notchless homolog 1)
- RIOX2 (ribosomal oxygenase 2)
- WDR75 (WD repeat domain 75)
- NIFK (nucleolar protein interacting with the FHA domain of MKI67)
- GTPBP4 (GTP binding protein 4)
- MPHOSPH6 (M-phase phosphoprotein 6)
- NOL8 (nucleolar protein 8)
- TOP1 (DNA topoisomerase I)
- A0A1D5Q151
- CDC14B (cell division cycle 14B)
- PARP1 (poly(ADP-ribose) polymerase 1)
- DHX33 (DEAH-box helicase 33)
- NUSAP1 (nucleolar and spindle associated protein 1)
- A0A1D5QKR8
- KRI1 (KRI1 homolog)
- EXOSC4 (exosome component 4)
- RBM34 (RNA binding motif protein 34)
- NOM1 (nucleolar protein with MIF4G domain 1)
- TBL3 (transducin beta like 3)
- MDFIC (MyoD family inhibitor domain containing)
- A0A5F8A835
- A0A1D5QAL8
- SPTY2D1 (SPT2 chromatin protein domain containing 1)
- NPM3 (nucleophosmin/nucleoplasmin 3)
- SURF6 (surfeit 6)
- SOX7 (SRY-box transcription factor 7)
- UPF3B (UPF3B regulator of nonsense mediated mRNA decay)
- NIP7 (nucleolar pre-rRNA processing protein NIP7)
- DHX9 (DExH-box helicase 9)

Genes annotated directly: located in, IEA | is active in, IBA (32):
- ADARB1 (adenosine deaminase RNA specific B1)
- AOPEP (aminopeptidase O (putative))
- BRIX1 (biogenesis of ribosomes BRX1)
- BUD23 (BUD23 rRNA methyltransferase and ribosome maturation factor)
- BYSL (bystin like)
- C1D (C1D nuclear receptor corepressor)
- DDX18 (DEAD-box helicase 18)
- DDX50 (DExD-box helicase 50)
- DDX54 (DEAD-box helicase 54)
- DIMT1 (DIM1 rRNA methyltransferase and ribosome maturation factor)
- ERI1 (exoribonuclease 1)
- FRG1 (FSHD region gene 1)
- FTSJ3 (FtsJ RNA 2'-O-methyltransferase 3)
- GNL2 (G protein nucleolar 2)
- MDM2 (MDM2 proto-oncogene)
- MYBBP1A (MYB binding protein 1a)
- NOL11 (nucleolar protein 11)
- NOP16 (NOP16 nucleolar protein)
- NOP2 (NOP2 nucleolar protein)
- NOP53 (NOP53 ribosome biogenesis factor)
- PARP2 (poly(ADP-ribose) polymerase 2)
- PRKRIP1 (PRKR interacting protein 1)
- PUM3 (pumilio RNA binding family member 3)
- RBM19 (RNA binding motif protein 19)
- RBM28 (RNA binding motif protein 28)
- RDM1 (RAD52 motif containing 1)
- RPF2 (ribosome production factor 2 homolog)
- RRP36 (ribosomal RNA processing 36)
- SDAD1 (SDA1 domain containing 1)
- TENT4B (terminal nucleotidyltransferase 4B)
- TSR1 (TSR1 ribosome maturation factor)
- UTP15 (UTP15 small subunit processome component)

Genes annotated directly: is active in, IBA (20):
A0A1D5Q913 A0A5F7ZSP5 A0A5F7ZYM5 A0A5F8A4L4 ADAD1 ADAD2 ADARB2 CDC14A CDC14C DDX51 EIF4A3 GPATCH4 LSM6 NOP9 PARP3 PYHIN1 RBIS TENT4A TTF1 UPF3A

Genes annotated directly: located in, IEA; ISS (5):
ANG TP53 PML MED1 MYC

Genes annotated directly: is active in, IEA (4):
- H1-2 (H1.2 linker histone, cluster member)
- TRMT1L (tRNA methyltransferase 1 like)
- DDB1 (damage specific DNA binding protein 1)
- MYG1 (MYG1 exonuclease)

Genes annotated directly: part of, IEA (4):
AKAP8, DNAJC2, FLNA, RRN3

Further genes annotated to more specific terms (84):
- RPS16 (ribosomal protein S16)
- PAF1 (PAF1 homolog, Paf1/RNA polymerase II complex component)
- POLR2F (RNA polymerase II, I and III subunit F)
- ZNF174 (zinc finger protein 174)
- BTBD10 (BTB domain containing 10)
- DEAF1 (DEAF1 transcription factor)
- RPS7 (ribosomal protein S7)
- NFIB (nuclear factor I B)
- KDM4A (lysine demethylase 4A)
- NUAK1 (NUAK family kinase 1)
- TIAM2 (TIAM Rac1 associated GEF 2)
- POLR2E (RNA polymerase II, I and III subunit E)
- PAK6 (p21 (RAC1) activated kinase 6)
- BCL9L (BCL9 like)
- DCAF1 (DDB1 and CUL4 associated factor 1)
- APEX2 (apurinic/apyrimidinic endodeoxyribonuclease 2)
- INO80C (INO80 complex subunit C)
- ZNF229 (zinc finger protein 229)
- ESRRA (estrogen related receptor alpha)
- FOXL2NB (FOXL2 neighbor)
- SMARCA5 (SWI/SNF related, matrix associated, actin dependent regulator of chromatin, subfamily a, member 5)
- CAMK4 (calcium/calmodulin dependent protein kinase IV)
- POLR2H (RNA polymerase II, I and III subunit H)
- ORC6 (origin recognition complex subunit 6)
- DSN1 (DSN1 component of MIS12 kinetochore complex)
- CHCHD1 (coiled-coil-helix-coiled-coil-helix domain containing 1)
- TRIM41 (tripartite motif containing 41)
- ZNF385B (zinc finger protein 385B)
- NR4A1 (nuclear receptor subfamily 4 group A member 1)
- NFIC (nuclear factor I C)
- PPARA (peroxisome proliferator activated receptor alpha)
- WDR36 (WD repeat domain 36)
- CDK7 (cyclin dependent kinase 7)
- IP6K1 (inositol hexakisphosphate kinase 1)
- UBE2N (ubiquitin conjugating enzyme E2 N)
- FSAF1 (40S small subunit processome assembly factor 1)
- CLEC3B (C-type lectin domain family 3 member B)
- WDR33 (WD repeat domain 33)
- NHEJ1 (non-homologous end joining factor 1)
- AFF4 (ALF transcription elongation factor 4)
- SMAD7 (SMAD family member 7)
- CNTNAP5 (contactin associated protein family member 5)
- PLRG1 (pleiotropic regulator 1)
- RPS11 (ribosomal protein S11)
- RPP40 (ribonuclease P/MRP subunit p40)
- RPS28 (ribosomal protein S28)
- IP6K2 (inositol hexakisphosphate kinase 2)
- TAF1D (TATA-box binding protein associated factor, RNA polymerase I subunit D)
- PSPC1 (paraspeckle component 1)
- HOXB5 (homeobox B5)
- THYN1 (thymocyte nuclear protein 1)
- BAZ1B (bromodomain adjacent to zinc finger domain 1B)
- F6UCW2
- TAX1BP3 (Tax1 binding protein 3)
- KMT5B (lysine methyltransferase 5B)
- FKBP6 (FKBP prolyl isomerase family member 6 (inactive))
- BNC2 (basonuclin zinc finger protein 2)
- SESN1 (sestrin 1)
- STOX1 (storkhead box 1)
- DEK (DEK proto-oncogene)
- RAE1 (ribonucleic acid export 1)
- RPS5 (ribosomal protein S5)
- RNMT (RNA guanine-7 methyltransferase)
- CEMIP (cell migration inducing hyaluronidase 1)
- RPS4X (ribosomal protein S4 X-linked)
- USP44 (ubiquitin specific peptidase 44)
- RGS22 (regulator of G protein signaling 22)
- TBP (TATA-box binding protein)
- RPS27 (ribosomal protein S27)
- AKNA (AT-hook transcription factor)
- TRAF4 (TNF receptor associated factor 4)
- FOXJ2 (forkhead box J2)
- GTF3C3 (general transcription factor IIIC subunit 3)
- POLR1C (RNA polymerase I and III subunit C)
- DEPDC1 (DEP domain containing 1)
- MLLT1 (MLLT1 super elongation complex subunit)
- TAF4B (TATA-box binding protein associated factor 4b)
- FOXA1 (forkhead box A1)
- SF3B1 (splicing factor 3b subunit 1)
- DKC1 (dyskerin pseudouridine synthase 1)
- CASP6 (caspase 6)
- YY1 (YY1 transcription factor)
- NFKBIE (NFKB inhibitor epsilon)
- LEO1 (RNA polymerase-associated protein LEO1)

GO term: nucleolus
A small, dense body one or more of which are present in the nucleus of eukaryotic cells. It is rich in RNA and protein, is not bounded by a limiting membrane, and is not seen during mitosis. Its prime function is the transcription of the nucleolar DNA into 45S ribosomal-precursor RNA, the processing of this RNA into 5.8S, 18S, and 28S components of ribosomal RNA, and the association of these components with 5S RNA and proteins synthesized outside the nucleolus. This association results in the formation of ribonucleoprotein precursors; these pass into the cytoplasm and mature into the 40S and 60S subunits of the ribosome.
Identifier: GO:0005730
Parent terms: is a intracellular membraneless organelle; part of nuclear lumen
Child terms with annotated genes: RNA polymerase I transcription regulator complex (5); fibrillar center (103); dense fibrillar component (1); granular component (3); nucleolar ribonuclease P complex (7); RNA polymerase I complex (10); nucleolar chromatin (1); box H/ACA snoRNP complex (4); small-subunit processome (65); Pwp2p-containing subcomplex of 90S preribosome (5); t-UTP complex (2); UTP-C complex (2); Mpp10 complex (3); eNoSc complex (3); PeBoW complex (3); B-WICH complex (7)
